# Myasthenia Gravis

Organism: Homo sapiens
Source: Enrichr library PhenGenI Association 2021
Set type: genes mapped to variants associated with a trait
Resource: https://www.ncbi.nlm.nih.gov/gap/phegeni

Genes (22):
NFKBIL1 MAP3K7 HLA-DRB6 GMDS HLA-DRB1 TNFRSF11A SEMA5A RPS5P5 RBBP8 DDX39BP2 ZBTB10 HLA-DRB5 MIR4643 PTPN22 MSC NPM1P33 ATP6V1G2 TRAPPC2P2 ATP6V1G2-DDX39B HCG9 CTLA4 HLA-DQA1
